Organism: Homo sapiens
Source: miEAA, miRTarBase mature

microRNAs (6):
hsa-miR-2116-5p, hsa-miR-22-5p, hsa-miR-4273, hsa-miR-4677-5p, hsa-miR-6739-3p, hsa-miR-7156-5p

microRNA set: ADAMTS20
